metal ion transport
Candida albicans SC5314, Gene Ontology annotations

The directed movement of metal ions, any metal ion with an electric charge, into, out of or within a cell, or between cells, by means of some agent such as a transporter or pore.

Identifier: GO:0030001
Parent terms: is a monoatomic cation transport
Child terms with annotated genes: transition metal ion transport (54); potassium ion transport (9); sodium ion transport (4); calcium ion transport (11); magnesium ion transport (7)
Aspect: biological process
Evidence codes: IEA electronic annotation; IGI genetic interaction

Genes annotated directly (1):
- CNH1 (Cnh1p): acts upstream of or within, IGI with SGD:S000004128, SGD:S000002447, SGD:S000002446, SGD:S000002445 PMID:11522287

Genes annotated directly: acts upstream of or within, IEA (8):
- SMF11
- ALR1 (Mg(2+) transporter)
- ZRT101
- ZRT3
- MNR2 (putative Mg(2+) transporter)
- SMF3 (putative divalent metal ion transporter)
- MRS2 (Mrs2p)
- CAALFM_C300390WA (Mn(2+) transporter)

Further genes annotated to more specific terms (69):
ALS3, ATX1, CAALFM_C109780CA, CAALFM_C111020WA, CAALFM_C203530WA, CAALFM_C204750WA, CAALFM_C210720CA, CAALFM_C301680CA, CAALFM_C306710WA, CAALFM_C400820WA, CAALFM_C406770WA, CAALFM_C602150CA, CAALFM_C700430WA, CAALFM_CR06870CA, CAALFM_CR07300WA, CAALFM_CR10800CA, CCC2, CCH1, CFL1, CFL11, CFL2, CFL4, CFL5, CRP1, CSA2,
CTR1, CTR2, ENA2, ENA21, FET3, FET31, FET33, FET34, FET99, FIG1, FLC1, FLC2, FLC3, FRE10, FRE3, FRE7, FRE9, FRP1, FRP2, FTH1, FTH2, FTR1, FTR2, GDT1, HAK1,
IRF1, MID1, MNN2, MRS4, NHX1, PMC1, PMR1, PRA1, RCH1, SIT1, SMF12, SMF13, TOK1, TRK1, VCX1, YVC1, ZCF20, ZRC1, ZRT2
